GO term: response to starvation
Species: Bos taurus
Database: Gene Ontology annotations
Description: Any process that results in a change in state or activity of a cell or an organism (in terms of movement, secretion, enzyme production, gene expression, etc.) as a result of a starvation stimulus, deprivation of nourishment.
Identifier: GO:0042594
Parent terms: is a response to stress; is a response to nutrient levels
Child terms with annotated genes: cellular response to starvation (104); response to metal ion starvation (1); response to amino acid starvation (38)
Aspect: biological process
Evidence codes: IBA biological aspect of ancestor; IEA electronic annotation; ISS sequence or structural similarity

Genes annotated directly (3):
- DDIT3 (DNA damage inducible transcript 3): involved in, ISS
- FOXO3 (forkhead box O3): involved in, IBA; IEA
- ZFP36 (ZFP36 ring finger protein): involved in, IEA; ISS

Genes annotated directly: involved in, IEA (5):
TBC1D5, CHEK2, FOXK1, GCGR, TRIM32

Genes annotated directly: involved in, IBA (5):
GIP, HCRT, PCK1, PCK2, ULK3

Further genes annotated to more specific terms (105):
A0AAF6ZDH4, ALB, ASNS, ATF2, ATF4, ATG14, ATG5, ATG7, AXIN1, BECN1, BECN2, BHLHA15, BMPR2, CARTPT, CASTOR1, CDKN1A, CLEC16A, DELE1, DEPDC5, EIF2AK2, EIF2AK3, EIF2AK4, EIF2S1, ELAPOR1, FLCN,
FOXO1, GABARAP, GABARAPL1, GABARAPL2, GBA1, HNRNPA1, HSPA5, IMPACT, INHBB, ITFG2, JMY, KAT5, KICS2, KPTN, KRT20, LARP1, LARS1, LOC507930, LOC539009, LRRK2, MAP1LC3A, MAP1LC3B, MAPK3, MCU, MIOS,
MTMR3, MTOR, NFE2L2, NPRL2, NPRL3, NUAK2, NUPR2, PAK1, PAK2, PAK3, PAK5, PICK1, PLIN2, PLIN3, PMAIP1, PRKAG1, PRKAG2, PRKAG3, PRKD1, PSENEN, RIPOR1, RNF152, RNF167, RPTOR, RRAGA,
RRAGB, RRAGC, RRAGD, RRP8, SAMTOR, SAR1A, SAR1B, SEH1L, SESN2, SESN3, SIRT1, SREBF1, SREBF2, STK11, STK24, STK26, SUV39H1, TBC1D7, TFEB, TSC2, TTC5, TULP3, WDR24, WDR45, WDR45B,
WDR59, WIPI2, XBP1, YWHAZ, ZC3H12A
